# carbamoyl-phosphate synthase (glutamine-hydrolyzing) activity

Organism: Aspergillus nidulans FGSC A4
Source: Gene Ontology annotations
Aspect: molecular function
Evidence codes: IBA biological aspect of ancestor; IEA electronic annotation; ISS sequence or structural similarity; TAS traceable author statement

Catalysis of the reaction: hydrogencarbonate + L-glutamine + 2 ATP + H2O = carbamoyl phosphate + L-glutamate + 2 ADP + phosphate + 2 H+.

Genes annotated directly (3):
- ANIA_05999 (carbamoyl-phosphate synthase (glutamine-hydrolyzing) CPA2): enables, IEA | contributes to, IEA
- cpa-1: contributes to, IBA; IEA | enables, IEA; ISS
- pyrABCN: contributes to, IBA | enables, TAS PMID:10417650; IEA; ISS

Identifier: GO:0004088
Synonyms: carbamoyl phosphate synthase (glutamine-hydrolyzing) activity
Parent terms: is a carbon-nitrogen ligase activity, with glutamine as amido-N-donor
